oxoglutarate dehydrogenase (succinyl-transferring) activity
Xenopus laevis, Gene Ontology annotations

Catalysis of the reaction: N(6)-[(R)-lipoyl]-L-lysyl-[dihydrolipoyllysine-residue succinyltransferase] + 2-oxoglutarate + H+ = N(6)-[(R)-S(8)-succinyldihydrolipoyl]-L-lysyl-[dihydrolipoyllysine-residue succinyltransferase] + CO2.

Identifier: GO:0004591
Synonyms: oxoglutarate dehydrogenase (lipoamide) activity
Parent terms: is a oxidoreductase activity, acting on the aldehyde or oxo group of donors, disulfide as acceptor
Aspect: molecular function
Evidence codes: IEA electronic annotation; ISS sequence or structural similarity

Genes annotated directly (3):
- ogdhl.L (oxoglutarate dehydrogenase like L homeolog): enables, IEA
- ogdh.S (oxoglutarate dehydrogenase S homeolog): enables, IEA; ISS
- ogdh.L (oxoglutarate dehydrogenase L homeolog): enables, IEA
